MTERF2 (mitochondrial transcription termination factor 2)
Homo sapiens, ChEA3 tissue library, endocrine glands

Content: genes co-expressed with the factor in samples of this tissue

Co-expressed genes (300):
GALT, CDADC1, RPL7P19, ZNF610, RPS7P14, TXNDC17, CTB-52I2.4, IFT27, IP6K2, METTL5, EEF1B2P1, RP11-447H19.3, PPP1R3E, RAX2, CTB-33G10.1, RPL5P1, RP11-16F15.2, RPL7AP66, ZNF181, AC005176.2, RPS7P1, KLHDC3, TUBE1, SDR39U1, MSRB2,
EIF4A2P4, MGST2, RP11-144C15.2, PDCL3P4, LAMTOR4, LSMEM2, CDC26, TOR2A, RP11-330L19.1, RP11-435F17.1, RP11-79P5.10, RPL13AP5, SH2D7, CYB5D2, RP11-119H12.1, BLACE, COX20P1, TIA1, SFXN4, RP4-778K6.1, ZNF226, CTD-2643K12.1, RPL14P3, CNPY2, FYRD1,
SNX5P1, ATP5F1CP1, GOLGA6L4, PGAM1P6, RP11-113A11.1, AC073072.7, LUC7L3, METTL17, PEX39, RP11-204C16.4, DHPS, RP11-76E16.2, EPS15P1, CLDND2, SMIM19, RPL23AP78, ADGRF3, RPL26P19, RP11-20O24.1, GOLGA8S, PTS, GOLGA2P9, RP11-494K3.2, C9orf152, RPL34P34,
RPL15P18, EIF2S2P3, DMAC1, PIPSL, ZNF706, SNU13, TMEM120A, RP3-423B22.5, AL161905.1, ST13P19, DNAJB4, HNRNPA1P69, IDUA, GLT8D1, ITGB1BP1, CTD-2620I22.2, ABITRAM, SUPT3H, NPHP3-ACAD11, EEF1A1P36, TSPYL4, SLC35H1, CCT6B, ISY1, RP11-345J13.1,
RPL13AP2, RP13-444K19.1, DNAJB5, RPS2P7, PRICKLE4, STAG3L4, NANOGNB, YEATS4, RPS7P4, RPL27A, RPL34P18, ESD, RTL8B, LGALS4, RPS4XP11, FTLP1, RPSAP9, RP11-507E23.1, RP11-80I15.1, RPL9P28, PIH1D1, EEF1A1P15, ITGAE, RPS7P12, RP3-412A9.15,
RP11-242C24.2, RP11-146N23.1, AL590762.11, CNBD2, DYNLT1, RPL15, NIT1, ACOT8, SIRT3, AC004987.9, RPL23AP75, BEX2, EEF1A1P2, KCTD14, AC009120.8, GOLGA6L9, TMEM198B, CCDC39, TRIM45, RP13-15M17.1, RP11-30B1.1, CHCHD2, PNISR, RPL21P126, RPL6P2,
CASP9, RP1-181J22.1, C11orf65, H2BC16P, ASGR1, ARL14EP, RP11-685B14.1, ZBED11, HSPE1P4, NEIL1, DAQB-143M3.10, SMIM30, RBKS, RPL7P37, HNRNPA1P21, MTCO1P48, RPS4XP14, ZNF536, POTEJ, GTF3C5, ECI2, CIDEB, SEC61B, MTND2P21, PSTK,
HMOX2, SV2B, EPOR, TXNDC9, BCS1L, RP11-118F2.2, PRDM6, RPL37P6, PSMA3, RPS4XP8, AMHR2, MORN2, NAA35, HNRNPA1P27, RP11-439L8.2, PLK5, PTGES3L-AARSD1, MRPL34, ARRDC5, TMEM175, AKR7A2, TTC32, ZNF771, GOLGA6L5P, MED15P7,
AC018865.5, CRADD, BPIFA1, OR4A46P, AC073869.2, RPL23AP81, OR11K1P, RP1-172I22.1, ACOT1, MRPL20, PRELID1P1, MED15P1, RP11-597A11.3, RP11-569G9.7, GS1-388B5.1, EIF3LP1, RP11-404G16.2, RPL26L1, RP11-210H10__A.1, HNRNPA1P63, GAPDHP75, RPL29P3, CTC-428G20.1, RP11-420K14.6, BCRP2,
C2CD4B, RP11-113C12.2, RP11-229P13.27, OSCP1, GOLGA8G, TOMM6, TMEM60, CTD-2061E19.1, ST13P13, HMGN1P38, RP11-463O9.1, RP11-863K10.4, TUBB8P8, AKR1B1P1, MPV17, KYAT3, NDUFS4, CH17-270A2.2, COX6B1P4, RP11-397E7.1, COX7A2P1, ETFRF1, AC009961.2, RPS4XP2, SERF1B,
RP11-296A18.5, AC083873.4, SAT2, RP13-130D24.1, RP11-12A2.1, RAMAC, LY6G5B, EIF4A1P4, CTB-47B8.1, VPS29, OLFML1, GOLGA8F, CHCHD2P3, PSMG3, SMPD4, ATF4P4, CHCHD2P5, SPIN2A, SKIC8, AC090602.2, NDUFA5, DYNLT2B, RP11-760D2.13, RPA3, CTD-3222D19.2,
RP11-253E3.1, SRSF7, PSENEN, MTND2P29, DZIP3, ST3GAL6, EIF3EP1, GPX7, MPHOSPH6, ZNF662, ERCC3, U2AF1L4, IFT20, OPRM1, MTCYBP7, KLRC4-KLRK1, MGARP, RPL9P3, RP11-492M23.2, RP11-244J10.1, AP4M1, RPL21P75, HSPE1, RP11-12M9.3, AIFM3
